Organism: Homo sapiens
Source: CellMarker 2.0
Tissue: Undefined
Condition: normal

Marker genes (1):
- KRT5 (keratin 5): experiment (PMID 31209336)

Cell type: Basal cell, Undefined
Cell Ontology: CL:0000646
Papers: A cellular census of human lungs identifies novel cell states in health and in asthma. Nature medicine 2019 (PMID 31209336)
